Organism: Homo sapiens
Source: Gene Ontology annotations
Aspect: cellular component
Evidence codes: IBA biological aspect of ancestor; IEA electronic annotation; IPI physical interaction

Genes annotated directly (9):
- HCFC1 (host cell factor C1): part of, IPI PMID:23508102
- WDR5 (WD repeat domain 5): part of, IPI PMID:23508102
- KMT2A (lysine methyltransferase 2A): part of, IEA
- ASH2L (ASH2 like, histone lysine methyltransferase complex subunit): part of, IPI PMID:23508102
- MEN1 (menin 1): part of, IPI PMID:23508102; IBA
- RBBP5 (RB binding protein 5, histone lysine methyltransferase complex subunit): part of, IPI PMID:23508102
- KMT2B (lysine methyltransferase 2B): part of, IPI PMID:23508102; IEA
- DPY30 (dpy-30 histone methyltransferase complex regulatory subunit): part of, IPI PMID:23508102
- HCFC2 (host cell factor C2): part of, IPI PMID:23508102

Further genes annotated to more specific terms (23):
- TAF7 (TATA-box binding protein associated factor 7)
- INO80C (INO80 complex subunit C)
- RNF2 (ring finger protein 2)
- MGA (MAX dimerization protein MGA)
- TAF9 (TATA-box binding protein associated factor 9)
- TEX10 (testis expressed 10)
- BACC1 (BPTF associated chromatin complex component 1)
- TAF6 (TATA-box binding protein associated factor 6)
- LAS1L (LAS1 like ribosome biogenesis factor)
- MAX (MYC associated transcriptional regulator X)
- RUVBL2 (RuvB like AAA ATPase 2)
- KAT8 (lysine acetyltransferase 8)
- TAF4 (TATA-box binding protein associated factor 4)
- RUVBL1 (RuvB like AAA ATPase 1)
- SENP3 (SUMO specific peptidase 3)
- CHD8 (chromodomain helicase DNA binding protein 8)
- PRPF31 (pre-mRNA processing factor 31)
- E2F6 (E2F transcription factor 6)
- MCRS1 (microspherule protein 1)
- KANSL1 (KAT8 regulatory NSL complex subunit 1)
- TAF1 (TATA-box binding protein associated factor 1)
- PELP1 (proline, glutamate and leucine rich protein 1)
- PHF20 (PHD finger protein 20)

GO term: MLL1/2 complex
A protein complex that can methylate lysine-4 of histone H3, and which contains either of the protein subunits MLL1 or MLL2 in human, or equivalent in other species.
Identifier: GO:0044665
Synonyms: Trx-containing complex
Parent terms: is a histone methyltransferase complex
Child terms with annotated genes: MLL1 complex (31)
